cellular response to curcumin (GO:1904644)
Rattus norvegicus, miEAA, GO Annotations indirect mature

microRNAs (6):
- rno-miR-9a-5p
- rno-miR-200a-3p
- rno-miR-34a-5p
- rno-miR-138-5p
- rno-miR-93-5p
- rno-miR-140-5p
